Organism: Homo sapiens
Source: Probes & Drugs

Targets (16):
- GABRA3 (gamma-aminobutyric acid type A receptor subunit alpha3): positive allosteric modulator
- GABRG1 (gamma-aminobutyric acid type A receptor subunit gamma1): positive allosteric modulator
- GABRA6 (gamma-aminobutyric acid type A receptor subunit alpha6): positive allosteric modulator
- GABRP (gamma-aminobutyric acid type A receptor subunit pi): positive allosteric modulator
- GABRB2 (gamma-aminobutyric acid type A receptor subunit beta2): positive allosteric modulator
- GABRE (gamma-aminobutyric acid type A receptor subunit epsilon): positive allosteric modulator
- GABRA5 (gamma-aminobutyric acid type A receptor subunit alpha5): positive allosteric modulator
- GABRA1 (gamma-aminobutyric acid type A receptor subunit alpha1): positive allosteric modulator
- GABRB3 (gamma-aminobutyric acid type A receptor subunit beta3): positive allosteric modulator
- GABRQ (gamma-aminobutyric acid type A receptor subunit theta): positive allosteric modulator
- GABRG2 (gamma-aminobutyric acid type A receptor subunit gamma2): positive allosteric modulator
- GABRG3 (gamma-aminobutyric acid type A receptor subunit gamma3): positive allosteric modulator
- GABRD (gamma-aminobutyric acid type A receptor subunit delta): positive allosteric modulator
- GABRB1 (gamma-aminobutyric acid type A receptor subunit beta1): positive allosteric modulator
- GABRA4 (gamma-aminobutyric acid type A receptor subunit alpha4): positive allosteric modulator
- GABRA2 (gamma-aminobutyric acid type A receptor subunit alpha2): positive allosteric modulator

Compound: CINAZEPAM
